Gene list: microbody
Species: Homo sapiens
Database: Harmonizome dataset LOCATE Curated Protein Localization Annotations
Description: Cytoplasmic organelles, spherical or oval in shape, that are bounded by a single membrane and contain oxidative enzymes, especially those utilizing hydrogen peroxide (H2O2). (Gene Ontology, GO_0042579)
Link: http://locate.imb.uq.edu.au/searchpages/HumanGO:0042579.shtml
Set type: cellular component
Association: protein-cellular component associations from low-throughput or high-throughput protein localization assays
Measurement: association by data aggregation

Genes (93):
- ABCD1 (ATP binding cassette subfamily D member 1)
- ABCD2 (ATP binding cassette subfamily D member 2)
- ABCD3 (ATP binding cassette subfamily D member 3)
- ABCD4 (ATP binding cassette subfamily D member 4)
- ACAA1 (acetyl-CoA acyltransferase 1)
- ACAD11 (acyl-CoA dehydrogenase family member 11)
- ACBD5 (acyl-CoA binding domain containing 5)
- ACOT2 (acyl-CoA thioesterase 2)
- ACOT4 (acyl-CoA thioesterase 4)
- ACOT8 (acyl-CoA thioesterase 8)
- ACOX1 (acyl-CoA oxidase 1)
- ACOX2 (acyl-CoA oxidase 2)
- ACOX3 (acyl-CoA oxidase 3, pristanoyl)
- ACSL1 (acyl-CoA synthetase long chain family member 1)
- ACSL3 (acyl-CoA synthetase long chain family member 3)
- ACSL4 (acyl-CoA synthetase long chain family member 4)
- ACSL5 (acyl-CoA synthetase long chain family member 5)
- ACSL6 (acyl-CoA synthetase long chain family member 6)
- AGPS (alkylglycerone phosphate synthase)
- AKAP11 (A-kinase anchoring protein 11)
- ALOX15B (arachidonate 15-lipoxygenase type B)
- AMACR (alpha-methylacyl-CoA racemase)
- ATM (ATM serine/threonine kinase)
- BAAT (bile acid-CoA:amino acid N-acyltransferase)
- CAT (catalase)
- CPT1C (carnitine palmitoyltransferase 1C)
- CRAT (carnitine O-acetyltransferase)
- CROT (carnitine O-octanoyltransferase)
- DAO (D-amino acid oxidase)
- DDO (D-aspartate oxidase)
- DDX3X (DEAD-box helicase 3 X-linked)
- DECR1 (2,4-dienoyl-CoA reductase 1)
- DECR2 (2,4-dienoyl-CoA reductase 2)
- DHRS4 (dehydrogenase/reductase 4)
- ECH1 (enoyl-CoA hydratase 1)
- ECI2 (enoyl-CoA delta isomerase 2)
- EHHADH (enoyl-CoA hydratase and 3-hydroxyacyl CoA dehydrogenase)
- EPHX2 (epoxide hydrolase 2)
- ESRRA (estrogen related receptor alpha)
- FAM223A (family with sequence similarity 223 member A)
- FAR2 (fatty acyl-CoA reductase 2)
- FDPS (farnesyl diphosphate synthase)
- GNPAT (glyceronephosphate O-acyltransferase)
- GSTK1 (glutathione S-transferase kappa 1)
- HACL1 (2-hydroxyacyl-CoA lyase 1)
- HAO1 (hydroxyacid oxidase 1)
- HAO2 (hydroxyacid oxidase 2)
- HMGCL (3-hydroxy-3-methylglutaryl-CoA lyase)
- HMGCR (3-hydroxy-3-methylglutaryl-CoA reductase)
- HSD17B1 (hydroxysteroid 17-beta dehydrogenase 1)
- IDE (insulin degrading enzyme)
- IDI1 (isopentenyl-diphosphate delta isomerase 1)
- ITGA10 (integrin subunit alpha 10)
- LONP2 (lon peptidase 2, peroxisomal)
- MLYCD (malonyl-CoA decarboxylase)
- MPV17L (MPV17 mitochondrial inner membrane protein like)
- NME4 (NME/NM23 nucleoside diphosphate kinase 4)
- NPHP3 (nephrocystin 3)
- NUDT12 (nudix hydrolase 12)
- P2RX2 (purinergic receptor P2X 2)
- PAOX (polyamine oxidase)
- PAQR7 (progestin and adipoQ receptor family member 7)
- PEX1 (peroxisomal biogenesis factor 1)
- PEX10 (peroxisomal biogenesis factor 10)
- PEX11A (peroxisomal biogenesis factor 11 alpha)
- PEX11B (peroxisomal biogenesis factor 11 beta)
- PEX11G (peroxisomal biogenesis factor 11 gamma)
- PEX13 (peroxisomal biogenesis factor 13)
- PEX14 (peroxisomal biogenesis factor 14)
- PEX16 (peroxisomal biogenesis factor 16)
- PEX19 (peroxisomal biogenesis factor 19)
- PEX2 (peroxisomal biogenesis factor 2)
- PEX26 (peroxisomal biogenesis factor 26)
- PEX5 (peroxisomal biogenesis factor 5)
- PHLDA1 (pleckstrin homology like domain family A member 1)
- PHYH (phytanoyl-CoA 2-hydroxylase)
- PIPOX (pipecolic acid and sarcosine oxidase)
- PRDX5 (peroxiredoxin 5)
- PXMP4 (peroxisomal membrane protein 4)
- PXT1 (peroxisomal testis enriched protein 1)
- RPS6KA4 (ribosomal protein S6 kinase A4)
- SCP2 (sterol carrier protein 2)
- SERHL (serine hydrolase like (pseudogene))
- SLC22A5 (solute carrier family 22 member 5)
- SLC25A17 (solute carrier family 25 member 17)
- SLC25A20 (solute carrier family 25 member 20)
- SLC27A2 (solute carrier family 27 member 2)
- SMOX (spermine oxidase)
- SOD1 (superoxide dismutase 1)
- TOP6BL (TOP6B like initiator of meiotic double strand breaks)
- TRIM37 (tripartite motif containing 37)
- TUBA8 (tubulin alpha 8)
- XDH (xanthine dehydrogenase)
